response to testosterone
Danio rerio, Gene Ontology annotations

Any process that results in a change in state or activity of a cell or an organism (in terms of movement, secretion, enzyme production, gene expression, etc.) as a result of a testosterone stimulus.

Identifier: GO:0033574
Synonyms: response to testosterone stimulus
Parent terms: is a response to lipid; is a response to ketone
Aspect: biological process
Evidence codes: IDA direct assay

Genes annotated directly (1):
- cyp2k22 (cytochrome P450, family 2, subfamily K, polypeptide 22): acts upstream of or within, IDA PMID:26308493
